Organism: Sus scrofa
Source: Gene Ontology annotations
Aspect: molecular function
Evidence codes: IEA electronic annotation

Genes annotated directly (1):
- EXO1: enables, IEA

GO term: double-stranded DNA 5'-3' DNA exonuclease activity
Catalysis of the sequential cleavage of mononucleotides from a free 5' terminus of a double-stranded DNA molecule.
Identifier: GO:0051908
Synonyms: double-stranded DNA 5'-3' exodeoxyribonuclease activity
Parent terms: is a double-stranded DNA exodeoxyribonuclease activity; is a 5'-3' DNA exonuclease activity
